RVB2
Saccharomyces cerevisiae, Enrichr library PPI Hub Proteins

Set type: proteins that physically interact with the named protein or belong to its complex
Resource: http://amp.pharm.mssm.edu/X2K

Genes (159):
AAP1 ABF1 ABF2 ABP140 ACC1 ACT1 AFT1 ALD5 ALD6 ARO1 ARP5 ARP8 ASC1 ASF1 ATG9 BSD2 CBF2 CBF5 CBK1 CCH1 CDC39 CKA1 CKB2 CLU1 CMK1
CMP2 CPA2 CPR1 CYC3 DMC1 DPM1 EFT1 ESA1 FUN19 FUR1 FUR4 GCD6 GCN1 GCN20 GCN5 GFA1 GIS1 GLC3 GTR2 GUS1 HAP2 HHF1 HHT1 HIR1 HOS3
HSC82 HSP82 HTA2 HTB1 HTZ1 ICE2 IDH2 IES1 IES3 IES5 ILS1 ILV1 INO80 IOC3 IXR1 KAP123 KIN28 LAA1 MAE1 MBP1 MCM1 MDM10 MRK1 MSH6 MSN2
NHP10 NHP6A NHP6B OLA1 PAB1 PDC2 PET9 PHB2 PIH1 PIN4 PMR1 PMT4 POR1 PPH21 PPH22 PRP28 PRT1 PSA1 RAP1 RLF2 RPA2 RPC40 RPL20A RPL30 RPL7B
RPL8B RPN1 RPN14 RPN2 RPP0 RPS0A RPS1A RPS24A RPT6 RSA3 RSC4 RSC58 RTG3 RTT106 RVB1 RVS167 SAS3 SEC27 SEC53 SET2 SET3 SHS1 SIN3 SIR3 SLX5
SMC3 SND3 SPT10 SPT15 SRP1 SSA1 SSA2 SSB1 SSE1 SWC3 SWC4 SWC5 SWI4 SWI6 SWR1 TAF1 TAH1 TEF1 TEL2 TIF1 TOR1 TRS20 TUB1 TUB2 TVP18
URA2 VIP1 VMA2 VPS71 VPS72 YAF9 YCP4 YHP1 YTA7
